plasma membrane phospholipid scrambling
Dictyostelium discoideum, Gene Ontology annotations

The movement of a population of phospholipid molecules from one leaflet of the plasma membrane bilayer to the opposite leaflet, resulting in loss of lipid asymmetry and surface exposure of phosphatidylserine (PS) and phosphatidylethanolamine (PE).

Identifier: GO:0017121
Synonyms: PL scrambling
Parent terms: is a plasma membrane organization; is a phospholipid translocation
Aspect: biological process
Evidence codes: IBA biological aspect of ancestor; IEA electronic annotation

Genes annotated directly (1):
- DDB_G0289915 (hypothetical protein): involved in, IEA; IBA

Genes annotated directly: involved in, IEA (4):
atg9, DDB_G0267752, DDB_G0293626, vmp1
